Disease: autosomal recessive Segawa syndrome
Species: Rattus norvegicus
Database: Rat Genome Database disease ontology annotations
Description: A dystonia that is characterized by onset in infancy of dopa-responsive dystonia and that has material basis in homozygous or compound heterozygous mutation in the tyrosine hydroxylase gene (TH) on chromosome 11p15.
Identifier: DOID:0051059
Synonyms: autosomal recessive DOPA-responsive dystonia; Dystonia, Dopa-Responsive, With Or Without Hyperphenylalaninemia, Autosomal Recessive; infantile parkinsonism, autosomal recessive; Segawa Syndrome, Autosomal Recessive; TH-deficient dopa-responsive dystonia; TH-deficient DRD
Parent terms: is a autosomal recessive disease; is a dystonia
Evidence codes: ISO sequence orthology; ISS sequence or structural similarity

Genes annotated directly (2):
- Gch1 (GTP cyclohydrolase 1): ISO from ClinVar PMID:10987649
- Th (tyrosine hydroxylase): ISO from OMIM; ISO from ClinVar PMID:10407773; ISO from CTD PMID:8528210; 1 more
